microRNA set: GO0051402 neuron apoptotic process
Species: Homo sapiens
Database: miEAA, miRWalk GO mature

microRNAs (135):
hsa-miR-424-5p, hsa-miR-214-3p, hsa-miR-181c-5p, hsa-miR-93-5p, hsa-miR-10b-5p, hsa-let-7d-5p, hsa-miR-501-5p, hsa-miR-1229-3p, hsa-miR-320b, hsa-miR-125b-5p, hsa-miR-335-5p, hsa-miR-15a-5p, hsa-miR-22-3p, hsa-miR-34c-5p, hsa-miR-429, hsa-miR-212-3p, hsa-miR-150-5p, hsa-miR-320a-3p, hsa-miR-29c-3p, hsa-miR-520c-3p, hsa-miR-130b-3p, hsa-miR-132-3p, hsa-miR-125a-5p, hsa-miR-24-2-5p, hsa-miR-877-3p,
hsa-miR-148b-3p, hsa-miR-215-5p, hsa-miR-221-3p, hsa-miR-296-5p, hsa-miR-181b-5p, hsa-miR-612, hsa-miR-145-5p, hsa-miR-605-5p, hsa-miR-155-5p, hsa-miR-181d-5p, hsa-miR-106b-3p, hsa-miR-324-5p, hsa-miR-92a-3p, hsa-miR-15b-5p, hsa-miR-124-3p, hsa-miR-675-5p, hsa-miR-34a-5p, hsa-miR-421, hsa-miR-130a-3p, hsa-miR-34b-5p, hsa-miR-101-3p, hsa-miR-200c-3p, hsa-miR-138-5p, hsa-miR-375-3p, hsa-miR-146a-5p,
hsa-miR-122-5p, hsa-miR-143-3p, hsa-miR-7-5p, hsa-miR-361-3p, hsa-miR-20a-5p, hsa-miR-562, hsa-miR-183-5p, hsa-miR-766-3p, hsa-miR-30c-5p, hsa-miR-29a-3p, hsa-miR-128-3p, hsa-miR-196b-5p, hsa-miR-608, hsa-miR-615-3p, hsa-miR-196a-5p, hsa-miR-331-3p, hsa-miR-200b-3p, hsa-miR-302b-3p, hsa-miR-101-5p, hsa-miR-193b-3p, hsa-miR-644a, hsa-miR-96-5p, hsa-miR-485-5p, hsa-miR-103a-3p, hsa-miR-454-3p,
hsa-miR-451a, hsa-miR-205-5p, hsa-miR-136-5p, hsa-miR-148a-3p, hsa-miR-153-3p, hsa-miR-423-5p, hsa-miR-504-5p, hsa-miR-106a-5p, hsa-miR-99a-5p, hsa-miR-296-3p, hsa-miR-27b-3p, hsa-miR-21-5p, hsa-miR-34b-3p, hsa-miR-1-3p, hsa-miR-1260b, hsa-miR-532-3p, hsa-miR-484, hsa-miR-19b-3p, hsa-miR-1285-3p, hsa-let-7b-5p, hsa-miR-25-3p, hsa-miR-380-5p, hsa-miR-98-5p, hsa-let-7a-5p, hsa-miR-27a-3p,
hsa-miR-182-5p, hsa-miR-630, hsa-miR-500a-5p, hsa-miR-30a-5p, hsa-miR-324-3p, hsa-miR-3620-3p, hsa-miR-328-3p, hsa-miR-222-3p, hsa-miR-149-5p, hsa-miR-100-5p, hsa-miR-449a, hsa-miR-423-3p, hsa-miR-181a-5p, hsa-miR-17-3p, hsa-miR-342-5p, hsa-miR-29b-2-5p, hsa-miR-23b-3p, hsa-miR-24-3p, hsa-miR-195-5p, hsa-miR-26b-5p, hsa-miR-505-5p, hsa-miR-374a-5p, hsa-miR-769-3p, hsa-miR-203a-3p, hsa-miR-18a-5p,
hsa-miR-17-5p, hsa-miR-16-5p, hsa-miR-365a-3p, hsa-miR-26a-5p, hsa-miR-106b-5p, hsa-miR-192-5p, hsa-miR-3144-3p, hsa-miR-29b-3p, hsa-miR-204-5p, hsa-miR-30d-5p
